# Urea cycle

Organism: Homo sapiens
Source: Harmonizome dataset Reactome Pathways 2014
Set type: pathway

The sequence of reactions by which arginine is synthesized from ornithine, then cleaved to yield urea and regenerate ornithine. The overall reaction equation is NH3 + CO2 + aspartate + 3 ATP + 2 H2O = urea + fumarate + 2 ADP + 2 phosphate + AMP + diphosphate. (Gene Ontology, GO_0000050)

Genes (9):
- OTC (ornithine transcarbamylase)
- ARG1 (arginase 1)
- ASL (argininosuccinate lyase)
- CPS1 (carbamoyl-phosphate synthase 1)
- ARG2 (arginase 2)
- SLC25A15 (solute carrier family 25 member 15)
- ASS1 (argininosuccinate synthase 1)
- SLC25A2 (solute carrier family 25 member 2)
- NAGS (N-acetylglutamate synthase)

Link: http://www.reactome.org/PathwayBrowser/#/R-HSA-70635
